Organism: Homo sapiens
Source: Enrichr library DSigDB
Set type: genes related to a drug: targets, kinase assay hits, perturbation signatures and literature links
Resource: http://tanlab.ucdenver.edu/DSigDB/DSigDBv1.0/

Genes (13):
- CASP3 (caspase 3)
- CASP7 (caspase 7)
- CASP8 (caspase 8)
- CASP9 (caspase 9)
- CBX1 (chromobox 1)
- EHMT2 (euchromatic histone lysine methyltransferase 2)
- ESRRA (estrogen related receptor alpha)
- KAT2A (lysine acetyltransferase 2A)
- PIN1 (peptidylprolyl cis/trans isomerase, NIMA-interacting 1)
- POLK (DNA polymerase kappa)
- PPARGC1A (PPARG coactivator 1 alpha)
- RGS4 (regulator of G protein signaling 4)
- USP1 (ubiquitin specific peptidase 1)

Set: XCT790 CTD 00004328
